Organism: Mus musculus
Source: miEAA, GO Annotations indirect mature

microRNAs (5):
- mmu-miR-1192
- mmu-miR-3065-5p
- mmu-miR-324-3p
- mmu-miR-495-3p
- mmu-miR-703

microRNA set: opioid peptide activity (GO:0001515)
